Organism: Rattus norvegicus
Source: Alliance of Genome Resources disease annotations
Evidence codes: IEA electronic annotation

Associated genes (1):
- Hspb8 (heat shock protein family B (small) member 8): implicated via orthology, IEA based on HSPB8 (Hsa)

Disease: myofibrillar myopathy 13 with rimmed vacuoles
A myofibrillar myopathy that is characterized by progressive muscle weakness and atrophy usually beginning in adulthood, although rare patients may have earlier onset, even in childhood and that has material basis in heterozygous mutation in the HSPB8 gene on chromosome 12q24.
Identifier: DOID:0051045
Synonyms: MFM13; myofibrillar myopathy 13; rimmed vacuolar myopathy
Parent terms: is a autosomal dominant disease; is a myofibrillar myopathy
